Organism: Canis lupus familiaris
Source: miRDB v6.0
Method: targets predicted by MirTarget, scored from 50 to 100; a score above 80 is most likely real

Predicted targets, score 80 to 90 (57):
ARL5B ARRDC3 ATPAF1 C28H10orf71 CDC50A CDKL1 CENPC CIP2A CLEC5A CNTN1 CREBBP DR1 FMO5 FOXN2 FSD1L GLRB GPR155 GTF2F2 HAPLN1 HIBADH HMG20A HOMER1 KPNB1 LUC7L LZTS1
MATCAP2 MFAP3 MIX23 MOBP NAPB NEK7 NFAT5 NFE2 NR4A2 OSBPL8 PDS5A PIAS1 POLR3G PRXL2A PTPRG RBM27 SDK1 SEC31A SEPTIN2 SLC15A2 TANC2 TET2 THUMPD1 TKTL1 TSC1
UBR5 VEGFA ZBTB40 ZC3H11D ZDHHC15 ZHX3 ZRSR2

Predicted targets, score 90 to 100 (17):
ABCB10, AP1S2, CCDC178, CNTN3, ERBB4, LOC102155960, LOC491432, LURAP1L, MTRR, PAICS, PARP11, RRAGB, SYNCRIP, TSTD3, TUBGCP3, WNT7A, ZNF148

Transcript models since retired from RefSeq, score 80 or more (134):
XM_003432014 XM_003434122 XM_003639531 XM_005615681 XM_005617135 XM_005617825 XM_005617831 XM_005617832 XM_005618146 XM_005618147 XM_005618875 XM_005620767 XM_005620768 XM_005621021 XM_005621146 XM_005622071 XM_005622918 XM_005622919 XM_005622920 XM_005622922 XM_005623072 XM_005624234 XM_005624236 XM_005624237 XM_005624238
XM_005625176 XM_005626868 XM_005627034 XM_005627035 XM_005627037 XM_005627039 XM_005628224 XM_005628226 XM_005629168 XM_005629169 XM_005629173 XM_005629425 XM_005629540 XM_005630012 XM_005632250 XM_005632413 XM_005633310 XM_005633311 XM_005636746 XM_005637480 XM_005637481 XM_005638175 XM_005639587 XM_005639680 XM_005640189
XM_005640596 XM_005640597 XM_005641159 XM_005642019 XM_014106605 XM_014106920 XM_014107589 XM_014107705 XM_014108600 XM_014109360 XM_014110218 XM_014110219 XM_014110220 XM_014110299 XM_014110321 XM_014110360 XM_014110712 XM_014110720 XM_014110723 XM_014110850 XM_014110995 XM_014110996 XM_014110997 XM_014110998 XM_014110999
XM_014111000 XM_014111001 XM_014111002 XM_014111302 XM_014111328 XM_014111330 XM_014111561 XM_014111918 XM_014111919 XM_014111943 XM_014112226 XM_014112235 XM_014112237 XM_014112318 XM_014112319 XM_014113200 XM_014113241 XM_014114720 XM_014114721 XM_014114722 XM_014114723 XM_014114724 XM_014116396 XM_014116967 XM_014116968
XM_014116969 XM_014117898 XM_014118027 XM_014118028 XM_014119086 XM_014119087 XM_014119088 XM_014119572 XM_014119573 XM_014119576 XM_014121821 XM_014121861 XM_014122736 XM_014122749 XM_532014 XM_532701 XM_535187 XM_535270 XM_535797 XM_536149 XM_537301 XM_537972 XM_539041 XM_539952 XM_543899
XM_544713 XM_545140 XM_546818 XM_547389 XM_845104 XM_846405 XM_846737 XM_856020 XM_856052

microRNA: cfa-miR-361
